Organism: Homo sapiens
Source: miEAA, miRTarBase mature

microRNAs (22):
hsa-miR-5698, hsa-miR-4539, hsa-miR-3922-5p, hsa-miR-6879-3p, hsa-miR-3652, hsa-miR-6499-3p, hsa-miR-500b-3p, hsa-miR-6833-5p, hsa-miR-4714-5p, hsa-miR-6773-3p, hsa-miR-4680-5p, hsa-miR-4430, hsa-miR-3190-3p, hsa-miR-4318, hsa-miR-215-3p, hsa-miR-122-5p, hsa-miR-146a-3p, hsa-miR-3135b, hsa-miR-4643, hsa-miR-143-5p, hsa-miR-504-3p, hsa-miR-7114-5p

microRNA set: ADCY2
